Organism: Homo sapiens
Source: Human Phenotype Ontology gene annotations

Genes with this phenotype in their diseases (4):
- ACVRL1 (activin A receptor like type 1): telangiectasia, hereditary hemorrhagic, type 2 (OMIM:600376)
- ENG (endoglin): telangiectasia, hereditary hemorrhagic, type 1 (OMIM:187300)
- FOXF1 (forkhead box F1): alveolar capillary dysplasia with misalignment of pulmonary veins (OMIM:265380, 12/47)
- TLL1 (tolloid like 1): Atrial septal defect, ostium primum type (ORPHA:99106, occasional)

Phenotype: Right-to-left shunt
Pattern of blood flow in the heart that deviates from the normal circuit of the circulatory system from the right side of the heart to the left.
Identifier: HP:0001694
Parent terms: is a Cardiac shunt
